Organism: Homo sapiens
Source: Harmonizome dataset PFOCR Pathway Figure Associations 2024
Set type: pathway
Association: protein-pathway associations extracted from figures in published literature
Measurement: association by literature curation

Genes (16):
- ADAM19 (ADAM metallopeptidase domain 19)
- ADCY5 (adenylate cyclase 5)
- EBF1 (EBF transcription factor 1)
- FOXN3 (forkhead box N3)
- GPRIN3 (GPRIN family member 3)
- GUCY2C (guanylate cyclase 2C)
- IQGAP2 (IQ motif containing GTPase activating protein 2)
- PAX5 (paired box 5)
- PITX1 (paired like homeodomain 1)
- PSAP (prosaposin)
- SRGAP3 (SLIT-ROBO Rho GTPase activating protein 3)
- STAM (signal transducing adaptor molecule)
- TCF12 (transcription factor 12)
- TCF3 (transcription factor 3)
- TLE1 (TLE family member 1, transcriptional corepressor)
- TNIK (TRAF2 and NCK interacting kinase)

Gene list: PMC3194179__F3
Ingenuity Pathway Analysis identified MapK as second Top network signaling Hub where the shaded shapes indicate the candidate genes from current study (Pathway Figure Optical Character Recognition, )
Study: PMC3194179
Link: https://pfocr.wikipathways.org/figures/PMC3194179__F3.html
